PPFIBP1 (Homo sapiens): relations recorded in MSigDB transcription factor motif sets

PPFIBP1 has its expression controlled by ATF3; HNF1A; NKX2-1; PITX2; TEAD1; VSX1.